# Bhlha15 (basic helix-loop-helix family, member a15)

Organism: Mus musculus
Source: RegNetwork

Targets (1):
- Bhlha15 (basic helix-loop-helix family, member a15)
